Organism: Mus musculus
Source: miEAA, miRWalk GO mature

microRNAs (2):
- mmu-miR-7b-5p
- mmu-miR-24-3p

microRNA set: GO0042538 hyperosmotic salinity response
